Set: odontoblast
Species: Homo sapiens
Database: Harmonizome dataset GeneRIF Biological Term Annotations
Description: Any of the elongated radially arranged cells on the surface of the dental pulp that secrete dentin. (BRENDA Tissue and Enzyme Source Ontology, BTO_0001769)
Set type: biological term
Association: gene-biological term associations from literature-supported statements describing functions of genes
Measurement: association by literature curation

Genes (18):
- DEFB4A (defensin beta 4A)
- VEGFA (vascular endothelial growth factor A)
- TLR2 (toll like receptor 2)
- NOD2 (nucleotide binding oligomerization domain containing 2)
- BCL2 (BCL2 apoptosis regulator)
- TLR4 (toll like receptor 4)
- TWIST1 (twist family bHLH transcription factor 1)
- DMP1 (dentin matrix acidic phosphoprotein 1)
- DSPP (dentin sialophosphoprotein)
- RUNX2 (RUNX family transcription factor 2)
- MIR32 (microRNA 32)
- MIR586 (microRNA 586)
- TRPS1 (transcriptional repressor GATA binding 1)
- MIR885 (microRNA 885)
- PTHLH (parathyroid hormone like hormone)
- TGFB1 (transforming growth factor beta 1)
- FHL2 (four and a half LIM domains 2)
- CCL20 (C-C motif chemokine ligand 20)
